organelle fission (GO:0048285)
Caenorhabditis elegans, WormEnrichr library GO Biological Process GeneRIF

Set type: genes linked to the term through PubMed papers that mention both

Genes (15):
- sar-1 (Small COPII coat GTPase SAR1)
- drp-1 (Dynamin-1-like protein drp-1)
- maa-1 (ACB domain-containing protein)
- egl-1 (Programmed cell death activator egl-1)
- fis-2 (FIS1-related protein fis-2)
- skn-1 (BZIP domain-containing protein;Protein skinhead-1)
- dyn-1 (Dynamin)
- stl-1 (Stomatin-like protein stl-1)
- acl-6 (Phospholipid/glycerol acyltransferase domain-containing protein;putative glycerol-3-phosphate acyltransferase, mitochondrial)
- ced-9 (Apoptosis regulator ced-9)
- eat-3 (Dynamin-like GTPase OPA1, mitochondrial)
- ced-3 (Cell death protein 3 subunit p17)
- arx-7 (Actin-related protein 2/3 complex subunit 5)
- misc-1 (Mitochondrial 2-oxoglutarate/malate carrier protein)
- fis-1 (FIS1-related protein fis-1)
